Organism: Homo sapiens
Source: Enrichr library Rummagene signatures
Set type: gene sets mined from supplementary tables of open-access papers
Resource: https://rummagene.com/

Labelled down (32):
- AASS (aminoadipate-semialdehyde synthase)
- ABCA9 (ATP binding cassette subfamily A member 9)
- CCL2 (C-C motif chemokine ligand 2)
- CD200 (CD200 molecule)
- CHODL (chondrolectin)
- CSRNP3 (cysteine and serine rich nuclear protein 3)
- DUSP6 (dual specificity phosphatase 6)
- EDNRA (endothelin receptor type A)
- ETV1 (ETS variant transcription factor 1)
- F2RL2 (coagulation factor II thrombin receptor like 2)
- FMO4 (flavin containing dimethylaniline monoxygenase 4)
- FRY (FRY microtubule binding protein)
- FZD7 (frizzled class receptor 7)
- GBP1 (guanylate binding protein 1)
- GBP2 (guanylate binding protein 2)
- GBP3 (guanylate binding protein 3)
- IL6 (interleukin 6)
- LMO7 (LIM domain 7)
- MEST (mesoderm specific transcript)
- MGAT5 (alpha-1,6-mannosylglycoprotein 6-beta-N-acetylglucosaminyltransferase)
- MOXD1 (monooxygenase DBH like 1)
- NCKAP5 (NCK associated protein 5)
- NDNF (neuron derived neurotrophic factor)
- PTCHD4 (patched domain containing 4)
- PTN (pleiotrophin)
- RASGRF2 (Ras protein specific guanine nucleotide releasing factor 2)
- RGS4 (regulator of G protein signaling 4)
- RGS5 (regulator of G protein signaling 5)
- SERTAD4 (SERTA domain containing 4)
- SLC14A1 (solute carrier family 14 member 1 (Kidd blood group))
- SULF1 (sulfatase 1)
- SVEP1 (sushi, von Willebrand factor type A, EGF and pentraxin domain containing 1)

Set: PMC7299312-pgen.1008601.s013.xlsx-NUP Down All treatments-Unnamed 5
Study: PMC7299312
